Neural crest development WP548
Danio rerio, FishEnrichr library WikiPathways 2018

Set type: genes taking part in a curated pathway

Genes (57):
- aox5 (aldehyde oxidase 5)
- bco1 (beta-carotene oxygenase 1)
- bmp2b (bone morphogenetic protein 2b)
- bmp7a (bone morphogenetic protein 7a)
- bmp7b (bone morphogenetic protein 7b)
- csf1ra (colony stimulating factor 1 receptor, a)
- dct (dopachrome tautomerase)
- dlx1a (distal-less homeobox 1a)
- dlx2a (distal-less homeobox 2a)
- dlx3b (distal-less homeobox 3b)
- dlx4a (distal-less homeobox 4a)
- dlx4b (distal-less homeobox 4b)
- dlx5a (distal-less homeobox 5a)
- ednrba (endothelin receptor type Ba)
- egr2b (early growth response 2b)
- foxd3 (forkhead box D3)
- gch2 (GTP cyclohydrolase 2)
- gchfr (GTP cyclohydrolase I feedback regulator)
- id2a (inhibitor of DNA binding 2a)
- kita (KIT proto-oncogene, receptor tyrosine kinase a)
- kitb (KIT proto-oncogene, receptor tyrosine kinase b)
- ltk (leukocyte receptor tyrosine kinase)
- mbpa (myelin basic protein a)
- mitfa (melanocyte inducing transcription factor a)
- mpz (myelin protein zero)
- msx1a (muscle segment homeobox 1a)
- msx1b (muscle segment homeobox 1b)
- msx3 (muscle segment homeobox 3)
- myca (MYC proto-oncogene, bHLH transcription factor a)
- oca2 (oculocutaneous albinism II)
- pah (phenylalanine hydroxylase)
- pax3a (paired box 3a)
- pax7a (paired box 7a)
- pcbd1 (pterin-4 alpha-carbinolamine dehydratase/dimerization cofactor of hepatocyte nuclear factor 1 alpha)
- phox2bb (paired like homeobox 2Bb)
- plp1a (proteolipid protein 1a)
- plp1b (proteolipid protein 1b)
- pmela (premelanosome protein a)
- pmelb (premelanosome protein b)
- qdpra (quinoid dihydropteridine reductase a)
- qdprb.1 (quinoid dihydropteridine reductase b, tandem duplicate 1)
- ret (ret proto-oncogene receptor tyrosine kinase)
- slc24a5 (solute carrier family 24 member 5)
- slc45a2 (solute carrier family 45 member 2)
- sox10 (SRY-box transcription factor 10)
- sox9b (SRY-box transcription factor 9b)
- spra (sepiapterin reductase a)
- tfap2a (transcription factor AP-2 alpha)
- twist1a (twist family bHLH transcription factor 1a)
- twist1b (twist family bHLH transcription factor 1b)
- tyr (tyrosinase)
- tyrp1b (tyrosinase-related protein 1b)
- zic1 (zic family member 1 (odd-paired homolog, Drosophila))
- zic2a (zic family member 2 (odd-paired homolog, Drosophila), a)
- zic2b (zic family member 2 (odd-paired homolog, Drosophila) b)
- zic3 (zic family member 3 heterotaxy 1 (odd-paired homolog, Drosophila))
- zic5 (Zic family zinc finger 5)
